GO term: antigen processing and presentation of endogenous peptide antigen via MHC class I via ER pathway, TAP-dependent
Species: Homo sapiens
Database: Gene Ontology annotations
Description: The process in which an antigen-presenting cell expresses a peptide antigen of endogenous origin on its cell surface in association with an MHC class I protein complex following intracellular transport via a TAP-dependent ER pathway. The peptide is typically a fragment of a larger endogenous protein which has been degraded within the cell and becomes associated with the MHC class I molecule in the ER following TAP-dependent transport from the cytosol. Class I here refers to classical class I molecules.
Identifier: GO:0002485
Synonyms: endogenous peptide antigen processing and presentation via MHC class I via ER pathway, TAP-dependent; TAP-dependent antigen processing and presentation of endogenous peptide antigen via MHC class I via ER pathway; TAP-dependent endogenous peptide antigen processing and presentation via MHC class I via ER pathway
Parent terms: is a antigen processing and presentation of endogenous peptide antigen via MHC class I via ER pathway
Aspect: biological process
Evidence codes: IMP mutant phenotype

Genes annotated directly (1):
- HLA-A (major histocompatibility complex, class I, A): involved in, IMP PMID:8630735
